# ABC-type fatty-acyl-CoA transporter activity

Organism: Arabidopsis thaliana
Source: Gene Ontology annotations
Aspect: molecular function
Evidence codes: IEA electronic annotation

Catalysis of the reaction ATP + H2O + fatty acyl CoA(Side 1) = ADP + phosphate + fatty acyl CoA(Side 2). A fatty acyl CoA group is any acyl group derived from a fatty acid with a coenzyme A group attached to it.

Genes annotated directly (1):
- ABCD1 (peroxisomal ABC transporter 1): enables, IEA

Identifier: GO:0015607
Synonyms: ABC-type fatty-acyl-CoA transporter
Parent terms: is a organophosphate ester transmembrane transporter activity; is a nucleobase-containing compound transmembrane transporter activity; is a ATPase-coupled lipid transmembrane transporter activity; is a ABC-type transporter activity; is a sulfur compound transmembrane transporter activity
